Organism: Homo sapiens
Source: Gene Ontology annotations
Aspect: biological process
Evidence codes: IBA biological aspect of ancestor; IDA direct assay; IEA electronic annotation; IGI genetic interaction; IMP mutant phenotype; ISS sequence or structural similarity; NAS non-traceable author statement; TAS traceable author statement

Genes annotated directly (41):
- APOA1 (apolipoprotein A1): involved in, IDA PMID:12458630
- CARD16 (caspase recruitment domain family member 16): involved in, IDA PMID:11432859; IDA PMID:11536016; IDA PMID:15383541; IDA PMID:16920334
- CARD17P (caspase recruitment domain family member 17, pseudogene): involved in, IDA PMID:15383541
- CARD18 (caspase recruitment domain family member 18): involved in, IDA PMID:11536016; IDA PMID:11821383
- CARD8 (caspase recruitment domain family member 8): involved in, IDA PMID:11821383
- CD33 (CD33 molecule): involved in, IMP (occurs in monocyte) PMID:15597323
- CPTP (ceramide-1-phosphate transfer protein): involved in, IMP PMID:29164996; IEA
- CX3CL1 (C-X3-C motif chemokine ligand 1): involved in, TAS PMID:20018408
- CX3CR1 (C-X3-C motif chemokine receptor 1): involved in, ISS
- ELF4 (E74 like ETS transcription factor 4): involved in, IMP PMID:34326534; IEA
- FFAR1 (free fatty acid receptor 1): involved in, IMP PMID:23809162
- FFAR4 (free fatty acid receptor 4): involved in, IMP PMID:23809162
- GHRL (ghrelin and obestatin prepropeptide): involved in, IDA PMID:15232612; IEA
- GHSR (growth hormone secretagogue receptor): involved in, IDA PMID:15232612
- GIT1 (GIT ArfGAP 1): involved in, ISS
- GSTP1 (glutathione S-transferase pi 1): involved in, IDA PMID:18962899
- IGF1 (insulin like growth factor 1): involved in, IGI with RNAcentral:URS000034B6F5_9606 (occurs in microglial cell) PMID:27277332
- IL1B (interleukin 1 beta): involved in, NAS PMID:23847621
- IL1R2 (interleukin 1 receptor type 2): involved in, NAS PMID:23847621
- IL1RAP (interleukin 1 receptor accessory protein): involved in, NAS PMID:23847621
- LILRB4 (leukocyte immunoglobulin like receptor B4): involved in, IMP (occurs in myeloid dendritic cell, human) PMID:19380766
- MEFV (MEFV innate immunity regulator, pyrin): involved in, IMP PMID:20041150
- MIR101-1 (microRNA 101-1): acts upstream of, IMP (occurs in monocyte) PMID:26022377
- MIR132 (microRNA 132): involved in, ISS (part of negative regulation of cellular response to oxidative stress)
- MIR181A2 (microRNA 181a-2): involved in, IDA (part of negative regulation of inflammatory response; occurs in monocyte) PMID:23516523
- MIR181D (microRNA 181d): involved in, IDA PMID:28389653
- MIR195 (microRNA 195): involved in, ISS (occurs in brain; occurs in microglial cell) PMID:30497184
- MIR204 (microRNA 204): involved in, IDA (occurs in chondrocyte; part of negative regulation of inflammatory response; part of response to interleukin-1) PMID:29441883
- MIR27B (microRNA 27b): involved in, IDA (occurs in synovial cell) PMID:31124343
- MIR488 (microRNA 488): involved in, IDA (occurs in macrophage; part of negative regulation of inflammatory response) PMID:28915828
- MIR708 (microRNA 708): acts upstream of, IMP (occurs in macrophage; part of regulation of inflammatory response) PMID:31599428
- MIR766 (microRNA 766): involved in, IDA (part of cellular response to tumor necrosis factor; occurs in mesangial cell) PMID:30769772
- MIR877 (microRNA 877): acts upstream of, IDA (occurs in mesangial cell) PMID:27542871
- MIR920 (microRNA 920): involved in, IDA (occurs in macrophage; part of negative regulation of inflammatory response) PMID:28915828
- MIR98 (microRNA 98): acts upstream of, IDA (occurs in peripheral blood mononuclear cell) PMID:31886314
- NLRP3 (NLR family pyrin domain containing 3): involved in, IMP (occurs in monocyte) PMID:12483741
- NLRP7 (NLR family pyrin domain containing 7): involved in, IMP (happens during cellular response to lipopolysaccharide) PMID:15817483; IBA
- PYDC2 (pyrin domain containing 2): involved in, IMP PMID:17178784; IMP PMID:24871464
- SERPINB1 (serpin family B member 1): involved in, IMP PMID:30692621; IBA
- TNFAIP3 (TNF alpha induced protein 3): acts upstream of or within, IMP PMID:28094437 | involved in, IEA
- ZC3H12A (zinc finger CCCH-type containing 12A): involved in, ISS; IEA

Genes annotated directly: involved in, IEA (6):
- ARRB2 (arrestin beta 2)
- ERRFI1 (ERBB receptor feedback inhibitor 1)
- GLTPD2 (glycolipid transfer protein domain containing 2)
- PML (PML nuclear body scaffold)
- RAD21 (RAD21 cohesin complex component)
- TREM2 (triggering receptor expressed on myeloid cells 2)

Shown not to apply (2):
- NLRP2B (NLR family pyrin domain containing 2B): involved in, IMP PMID:24871464
- PYDC1 (pyrin domain containing 1): involved in, IMP PMID:24871464

Complexes and other annotated entities (2):
- Interleukin-1 beta ligand-decoy receptor type 2 complex: involved in, NAS PMID:23847621
- hsa-miR-155-5p: acts upstream of, ISS (part of cellular response to virus; occurs in cardiac muscle cell; occurs in neonate stage) | involved in, IDA (occurs in dendritic cell; part of response to lipopolysaccharide) PMID:19193853

GO term: negative regulation of interleukin-1 beta production
Any process that stops, prevents, or reduces the frequency, rate, or extent of interleukin-1 beta production.
Identifier: GO:0032691
Synonyms: down regulation of interleukin-1 beta production; down-regulation of interleukin-1 beta production; downregulation of interleukin-1 beta production; negative regulation of IL-1 beta production
Parent terms: is a regulation of interleukin-1 beta production; is a negative regulation of interleukin-1 production
Regulates: negatively regulates interleukin-1 beta production
